Psychoticism
Homo sapiens, Harmonizome dataset DisGeNET Gene-Disease Associations

Link: https://www.disgenet.org/browser/0/1/0/C0687131
Set type: disease
Association: gene-disease associations curated from genetic association studies
Measurement: genetic association by data aggregation from genome-wide association and other genetic association studies

Genes (11):
- AGER (advanced glycosylation end-product specific receptor)
- ESR1 (estrogen receptor 1)
- FMR1 (fragile X messenger ribonucleoprotein 1)
- IL10 (interleukin 10)
- KRT7 (keratin 7)
- MFGE8 (milk fat globule EGF and factor V/VIII domain containing)
- MOK (MOK protein kinase)
- MTA2 (metastasis associated 1 family member 2)
- SCLY (selenocysteine lyase)
- SLC22A2 (solute carrier family 22 member 2)
- TAL1 (TAL bHLH transcription factor 1, erythroid differentiation factor)
